# generalized epilepsy with febrile seizures plus 1

Organism: Homo sapiens
Source: Alliance of Genome Resources disease annotations
Evidence codes: IAGP association of genotype and phenotype

A generalized epilepsy with febrile seizures plus that has material basis in heterozygous mutation in SCN1B on chromosome 19q13.11.

Associated genes (1):
- SCN1B (sodium voltage-gated channel beta subunit 1): implicated, IAGP

Identifier: DOID:0111302
Synonyms: GEFS+1; GEFSP1; GEFS, type 1; generalised epilepsy with febrile seizures plus 1; generalised epilepsy with febrile seizures plus type 1; generalized epilepsy with febrile seizures plus, type 1
Parent terms: is a generalized epilepsy with febrile seizures plus
